Organism: Rattus norvegicus
Source: Rat Genome Database disease ontology annotations
Evidence codes: ISO sequence orthology

Genes annotated directly (4):
- Irs1 (insulin receptor substrate 1): ISO from ClinVar PMID:25741868
- Arfgef2 (ARF guanine nucleotide exchange factor 2): ISO from CTD; ISO from OMIM; ISO from ClinVar PMID:12682315; 1 more
- Fat4 (FAT atypical cadherin 4): ISO from CTD PMID:24056717
- Dchs1 (dachsous cadherin-related 1): ISO from CTD PMID:24056717

Disease: Periventricular Nodular Heterotopia 2
Identifier: DOID:9002205
Synonyms: ARPHM; Periventricular heterotopia, autosomal recessive; Periventricular heterotopia with microcephaly; Periventricular heterotopia with microcephaly, autosomal recessive; PVNH2
Parent terms: is a periventricular nodular heterotopia
